Organism: Drosophila melanogaster
Source: Alliance of Genome Resources disease annotations
Evidence codes: IEA electronic annotation

Associated genes (12):
- bumpel (brother of rumpel): implicated via orthology, IEA based on SLC5A5 (Hsa)
- CG2187 (uncharacterized protein): implicated via orthology, IEA based on SLC5A5 (Hsa)
- CG31262 (uncharacterized protein): implicated via orthology, IEA based on SLC5A5 (Hsa)
- CG31668 (uncharacterized protein): implicated via orthology, IEA based on SLC5A5 (Hsa)
- CG32669 (uncharacterized protein): implicated via orthology, IEA based on SLC5A5 (Hsa)
- CG33124 (uncharacterized protein): implicated via orthology, IEA based on SLC5A5 (Hsa)
- CG5687 (uncharacterized protein): implicated via orthology, IEA based on SLC5A5 (Hsa)
- kumpel (kin of rumpel): implicated via orthology, IEA based on SLC5A5 (Hsa)
- rumpel (rumpel): implicated via orthology, IEA based on SLC5A5 (Hsa)
- salt (salty dog): implicated via orthology, IEA based on SLC5A5 (Hsa)
- SLC5A11 (Sodium/solute co-transporter-like 5A11): implicated via orthology, IEA based on SLC5A5 (Hsa)
- Smvt (Sodium-dependent multivitamin transporter): implicated via orthology, IEA based on SLC5A5 (Hsa)

Disease: thyroid dyshormonogenesis 1
A familial thyroid dyshormonogenesis that has material basis in homozygous or compound heterozygous mutation in SLC5A5 on chromosome 19p13.11.
Identifier: DOID:0112185
Synonyms: genetic defect in thyroid hormonogenesis 1; Hypothyroidism, Congenital, due to Dyshormonogenesis, 1; iodide accumulation, transport, or trapping defect; iodine accumulation, transport, or trapping defect; SLC5A5-RELATED CONDITION; TDH1
Parent terms: is a autosomal recessive disease; is a familial thyroid dyshormonogenesis
